GO term: regulation of somatic stem cell population maintenance
Species: Canis lupus familiaris
Database: Gene Ontology annotations
Description: Any process that modulates the frequency, rate or extent of somatic stem cell population maintenance.
Identifier: GO:1904672
Parent terms: is a regulation of stem cell population maintenance
Regulates: regulates somatic stem cell population maintenance
Child terms with annotated genes: positive regulation of somatic stem cell population maintenance (2)
Aspect: biological process
Evidence codes: ISS sequence or structural similarity

Genes annotated directly (1):
- MYC (MYC proto-oncogene, bHLH transcription factor): involved in, ISS

Further genes annotated to more specific terms (2):
- LBH (LBH regulator of WNT signaling pathway)
- TP63 (tumor protein p63)
